ZNF8 (zinc finger protein 8)
Homo sapiens, ChEA3 tissue library, circulatory

Content: genes co-expressed with the factor in samples of this tissue

Co-expressed genes (300):
ZNF431, AGO3, RP11-307A17.2, FAM221A, ZNF587, C15orf40, ZNF383, ZNF445, RPS6KA5, SCAND2P, ARIH1, ZNF506, ADCY2, SUZ12P1, CYB5R5, FBXL20, SFXN2, TNRC6B, ZNF347, PDE6A, USP49, GLB1L3, POU2F1, SLC27A5, ZNF891,
TMEM236, ZNF562, ZNF791, SAG, ZNF493, KIR3DX1, AP4S1, ZNF529, RREB1, ZNF566, CTCFL, PIAS2, CCDC30, ZNF708, FAM227A, ZNF382, PTBP2, DMAC2L, LRRC57, RPP14, ZNF774, INO80D, ASPA, CTD-2311M21.2, RC3H1,
C4orf36, MDM4, EXOSC6, LRIG2, C12orf76, SLC35E3, ZNF611, AAK1, ZNF714, C5AR2, KRABD5, HINFP, C4BPB, MRPL42, ACSBG1, HAPSTR1, CTD-2554C21.2, TCEANC2, ZNF440, LRRC74B, PCDHA4, ZNF765, KLRD1, ZBTB25, MCF2L2,
USF3, GTF2IP7, ZNF546, TRMT9B, ZNF665, CA5B, ZNF713, GADL1, TVP23A, HLA-DQA1, CATSPER2, SLC14A2, RP11-455G16.1, ZNF667, ASB3, STARD9, UGT1A1, SLC25A16, RGMA, METTL21A, MED28, IYD, ATXN3, ZNF70, CCDC125,
SACK1F, NIBAN3, CROCCP3, OLA1P3, LCLAT1, ZBTB20, CNKSR3, LYRM7, SYT15, SLC71A3P, QKI, MMS22L, CDKL5, LRCH3, ABRAXAS1, ZNF660, NFAT5, GPR83, RAB21, SPATA6L, GARNL3, ZNF793, EMSY, RP11-226E21.4, KANSL1L,
PROX1, C2orf81, CFAP92, NANOG, NPFFR1, ZNF43, WFDC1, PLEKHA1, ZNF527, SERPINA10, HYCC2, EPM2AIP1, GTF2IRD2, HMBOX1, SPDYE16, LRRTM2, MTRFR, OPRM1, RP5-1063M23.3, OPRD1, ARID2, E2F5, ZFP14, PHYKPL, OPHN1,
TOGARAM2, POLR2J3, ZNF264, ZBTB44, PHIP, MTO1, POC1B, TMEM116, SLC4A5, NHLRC2, ZNF652, ZNF555, KIAA0825, RP11-646I6.3, SLC35A3, SMAD4, INTS6, ANKRD20A19P, RP11-381O7.3, ZNF626, CYP4F8, KCNV1, ZNF37BP, ZNF814, SMAD2,
CFAP221, POU5F2, GALR1, LCN15, SEC14L6, HOOK3, TRIM13, AL023806.1, ARID1B, PRDM7, TTC7B, MUC20, ZKSCAN3, DCAF16, PFN1P2, ZDHHC15, PPP5D1P, TAS2R30, HELB, ADGRF1, EFCAB5, THAP5, APOL4, WTIP, PDS5B,
DLEU1, AC008072.1, LHFPL5, PLXDC1, CSMD3, ZNF141, UBN2, OCLN, ZNF101, KLHL33, MBTD1, CD38, ATRX, RP11-386I23.1, MAPKAPK5, SEMA6A, PEX26, ZNF254, RPL32P3, RBM12B, RP11-484L7.2, KIAA1958, FAM47E, RASEF, CHRM5,
TRIM73, DGKH, LPP, GPR155, WNT2B, PAPOLG, BMS1P1, PHC3, AKR1B15, EYS, PRRG4, SLC30A2, RP11-9J18.1, KCNA7, MGAT4C, FGF13, ZNF556, TRAPPC3L, RP11-453N18.1, PGBD4, CHRNA7, GPLD1, AC156455.2, CFL1P1, STK33,
ZNF154, TYW5, STXBP4, ETNK1, HACE1, ACSM2A, SCAF11, SPIB, PTEN, ZNF37A, ZNF568, ZNF674, OMG, DELEC1, ALG10B, N4BP2L2, SH2D3A, SPDYE5, ABHD12B, SCAI, GREB1, B4GALNT2, ZNF100, ZNF788P, L2HGDH,
DBT, NPIPB4, LINC02210, ZNF273, UNC80, ELF2, ZC3H11D, IGFL4, ZNF680, LRRC37BP1, KCNB1, DYNAP, FRRS1L, EPPIN, NCOA1, ATAD2B, RP11-169L17.3, LCOR, GOLGA2P5, ZNF91, ABI2, OTULIN, KCNJ13, BRWD1, NPAP1
